ADNP (activity dependent neuroprotector homeobox)
Homo sapiens, ChEA3 tissue library, osteoblast

Content: genes co-expressed with the factor in samples of this tissue

Co-expressed genes (300):
WDR82, XPO1, EIF4G2, CTCF, METTL4, OTUD4, WASF2, TOP2B, HNRNPDL, PUM2, MED1, IPO8, GPATCH8, VEZF1, NCOA6, RAB14, NIPBL, KRAS, QSER1, HNRNPU, FOXJ2, SEPTIN2, ZFP62, KIF1B, ADGRA3,
RBFOX2, PPP3CB, SON, KAT6A, PPP4R3A, ZNF318, ZBED5, THAP12, TCF12, USP14, POGLUT3, SETD2, TRMT13, ZFP1, ZNF300, PPP2R5E, U2SURP, FAR1, ZNF146, PRP4K, H2BW2, RFX7, BCL9, FBXO11, QKI,
PBRM1, AUTS2, PAFAH1B1, ZNF507, MBTPS2, CASP2, LATS1, DESI2, RBBP6, CCDC88A, SMG7, ELP1, HEATR6, DROSHA, CCDC47, SRSF10, HIPK1, ATF7, TIA1, ATXN7L3B, CPSF6, NHSL2, MAML1, NR2C2, PDIK1L,
RPRD2, SMCHD1, BAG5, HNRNPUL2, JAM3, TFCP2, FAM168B, CREB3L2, UBTD2, XPO7, AADAT, SMARCAD1, HMG20A, SPEN, SETD5, YWHAZ, RDX, PPP1R15B, PGAP1, FCF1P2, ZNF92, PAXBP1, GANAB, GATAD2B, HMGXB4,
CHAMP1, KLHDC10, FKTN, SYPL1, RANBP6, WIPF2, KLRA1P, USP7, IKZF4, MYSM1, RNF38, ALG10B, ZMYND11, TCERG1, IREB2, GTF3C4, THNSL1, UBP1, YTHDF2, ZNF678, TEAD1, DAG1, PITPNB, SMARCA5, HEATR1,
C21orf140, MED14, SMC5, C14orf39, NSD3, ZBED3, BCOR, CPSF7, UBQLN2, WAC, PRKD3, HNRNPA1P16, ZBTB26, PRRC2C, CUZD1, PRDM2, MTPN, NECTIN1, ELMOD2, SCML2, PAK2, DCAF1, ZNF180, ZNF182, SCAF4,
BCLAF1, RIMKLB, WASF1, PDPK1, PAPOLA, KMT2A, SEC24B, LSM14A, SIRT1, ZNF34, RBM26, ICE1, ZNF354C, TAB2, MARCHF6, CNOT6, ARID1A, AZIN1, SLF2, MMGT1, TMX3, BMPR2, CGGBP1, ZNF592, PIP4K2B,
CCNT2, NACAD, IARS2, SYNCRIP, ELOVL4, UBR7, CDH12P2, HNRNPR, RP13-33H18.1, AMMECR1L, NFYA, TM9SF3, NEK3, MTMR12, RP11-381E24.1, DCAF12, BRD3, UBXN4, KIAA0232, TSSK4, XPO4, ATXN1L, CEP135, INO80, NCBP1,
BACE1, CBL, IKZF5, CAPRIN1, FOXJ3, YLPM1, DYNC1H1, FAM168A, DHX36, TRRAP, MSANTD2, SENP1, ZBTB14, PHIP, DNAJC27, RAB39B, VDAC1P8, SUN1, DSTNP1, ATP11A, SMC3, ZKSCAN8P1, ADSS2, ZNF142, PYGO2,
ZBTB39, CBLL1, TAF4, SYT11, ALG6, CEP290, CD164, POGK, NKTR, CILK1, C2CD5, DDX42, TARDBP, TEX56P, AHNAK, MARCHF7, ZNF852, TSTD2, RP11-62J1.3, API5, CKAP5, KHDRBS1, ABCB10, LPGAT1, CCDC121,
POT1, SOS1, AKAP11, USP2, CBX5, FUBP1, ZNF770, PDS5B, CCL27, ZNF107, TENT4A, PDS5A, GTF2I, EP300, KANSL3, NAF1, CCNJ, AC069282.6, SCAF8, AC006449.1, AC006449.2, KMT5B, MAPK1, RP4-657E11.10, ZFHX4,
FAF2, YY2, SP1, GLYAT, ZMIZ1, PHF2, AP2B1, DPY19L1, PKN2, MTX3, MTHFD1L, SPTAN1, N4BP1, PUS7, LANCL1, NUP214, NSD1, POFUT1, KPNA3, SLC16A9, USP48, DGKD, PURB, ZNF655, METTL14
